Organism: Danio rerio
Source: FishEnrichr library GO Biological Process 2018
Set type: genes annotated to a Gene Ontology biological process

Genes (10):
hprt1l gda mthfd1l prtfdc1b ttr hprt1 prtfdc1a uraha mthfd1b zgc:103559

Set: purine nucleobase metabolic process (GO:0006144)
